Gene list: SW1990
Species: Homo sapiens
Database: Harmonizome dataset COSMIC Cell Line Gene CNV Profiles
Set type: cell line
Association: gene-cell line associations by copy number variation of gene across cell lines
Measurement: copy number variation by microarray

High copy number (214):
PSORS1C1, SNORD84, NRM, NFKBIL1, HCG27, DDR1, ATP6V1G2-DDX39B, MIR4640, VARS2, PPP1R18, MCCD1, C6orf15, TSBP1, IER3, HLA-DQA2, HLA-DQA1, RNF5, MUC21, PPT2-EGFL8, PSORS1C3, PSORS1C2, HLA-C, DDX39B, AGPAT1, POU5F1,
TCF19, FLOT1, PBX2, TUBB, TNF, MUC22, BTNL2, HCG22, HCG23, PPT2, HLA-DOB, LOC100507547, PSMB8, TAP1, TAP2, SFTA2, PRRT1, NOTCH4, CDSN, LTA, ATP6V1G2, GPSM3, CCHCR1, GTF2H4, MUCL3,
MDC1, HLA-DQB2, AGER, HLA-DQB1, SNORD117, FKBPL, HLA-DRA, EGFL8, TRIM31, NELFE, SKIC2, CYP21A2, PRRC2A, LY6G5B, CSNK2B, DDAH2, HLA-E, C6orf47, LST1, LY6G5C, SLC44A4, LY6G6F, SNORD52, PPP1R10, ZBTB12,
GNL1, C4B_2, ABHD16A, C4A, TRIM15, ABCF1, SNHG32, NEU1, LTB, C2, MSH5-SAPCD1, GPANK1, TRIM40, VARS1, LSM2, PRR3, TRIM10, MIR1236, MIR4646, AIF1, LY6G6D, SNORD48, NCR3, ATF6B, C6orf136,
VWA7, SNORA38, WHR1, TNXB, HSPA1L, HSPA1A, HSPA1B, DHX16, MRPS18B, EHMT2, MPIG6B, MIR877, LY6G6E, LY6G6C, TRIM26, BAG6, CFB, CYP21A1P, CLIC1, APOM, ATAT1, HLA-L, TRIM39-RPP21, HCG18, RPP21,
TRIM39, HCG17, ZIK1, ZNF416, FKBP1AP1, ZNF773, ZNF549, ZNF551, ZNF587, ZNF814, ZNF417, ZNF772, ZNF776, VN1R1, ZNF586, ZNF587B, ZNF749, ZNF550, ZNF552, ZNF530, ZNF134, ZNF154, ZSCAN4, ZNF671, ZNF211,
C19orf18, SLC27A5, ZNF8, A1BG-AS1, ZNF256, ZNF132, ZNF418, ZNF584, MIR4754, ZNF329, LOC646862, ZSCAN1, ZNF497, ZNF446, ZNF274, ZNF606, ZNF324, ZNF324B, ZNF544, ZBTB45, A1BG, LOC100128398, ZNF837, CHMP2A, TRIM28,
RPS5, ZSCAN22, ZSCAN18, MICB, HCG26, MICA, HLA-B, HCP5, ZNF304, ZNF419, AURKC, ZNF805, ZNF460, ZIM3, ZNF548, TRAPPC2B, ZNF543, ZIM2, USP29, PEG3, ZNF17, ZNF264, MIMT1, DUXA, ZNF547,
PEG3-AS1, MZF1, LOC100131691, UBE2M, ZNF135, HLA-DRB1, HLA-DRB5, HLA-DRB6, IGHG1, IGHE, IGHD, ADAM6, FAM30A, LINC00226

Low copy number (1):
- BTNL3 (butyrophilin like 3)
